GO term: guanidinopropionase activity
Species: Mus musculus
Database: Gene Ontology annotations
Description: Catalysis of the reaction: 3-guanidinopropanoate + H2O = beta-alanine + urea.
Identifier: GO:0047972
Parent terms: is a hydrolase activity, acting on carbon-nitrogen (but not peptide) bonds, in linear amidines
Aspect: molecular function
Evidence codes: IBA biological aspect of ancestor; IEA electronic annotation; ISO sequence orthology; ISS sequence or structural similarity

Genes annotated directly (1):
- Agmat (agmatinase): enables, IEA; ISS; IBA; ISO
